Gene set: nodular nonsuppurative panniculitis
Species: Homo sapiens
Database: Harmonizome dataset DISEASES Text-mining Gene-Disease Association Evidence Scores
Set type: disease
Association: gene-disease associations from automated text-mining of biomedical literature
Measurement: association by text-mining

Genes (15):
SERPINA1 LIPC PNLIP CFP POMC SERPINF2 IRS1 TNFRSF1A LPL ELANE IL2RA INSR LYZ CD68 TNFRSF1B
